Organism: Homo sapiens
Source: Enrichr library CellMarker 2024
Set type: marker genes of a cell type
Resource: http://bio-bigdata.hrbmu.edu.cn/CellMarker/

Genes (75):
CD47, ST3GAL5, B3GAT2, ZKSCAN8, QPRT, PLCXD2, EBF1, ANKRD44, MIMS2, CAPSL, LCAT, NPL, ETS1, CLU, PROX2, ZSWIM1, COBL, RPGRIP1L, RNPEPL1, STK32B, ASPRV1, MTUS1, CRAT, TARBP1, PTGDR2,
ALOX15B, PADI4, PROM1, CLIP3, PLAGL2, GRB2, HERC4, HCRTR1, CDK9, KLKB1, MYO1G, KLHL7, ZFP36L2, SSC4D, SLC22A17, EDC4, S100A8, VPS54, STXBP5L, SNX10, MMP28, LRTM3, RNF213, PRAME, CYTIP,
CD34, CACNB4, BCLAF3, RNF103, OAS2, PDE1A, COL6A3, KCTD9, PROB1, TREML1, LAT2, GRAMD1B, DPYSL3, FCRL3, DENND11, LY6G5C, USP2, PPP2R3B, FGD6, LDB2, PSPN, ZNF367, GAS7, NKAIN2, ARFGAP3

Gene list: Lymphoid-primed Multipotent Progenitor cell(LMPP) Umbilical Cord Blood Human
